Pathway: Prolinemia Type II
Species: Rattus norvegicus
Database: PathWhiz, Enrichment Map gene sets
Identifier: PW000087
Note: members projected from human orthologs

Genes (19):
- Nos1 (nitric oxide synthase 1)
- Asl (argininosuccinate lyase)
- Slc25a15 (solute carrier family 25 member 15)
- Otc (ornithine transcarbamylase)
- Dao (D-amino-acid oxidase)
- Prodh1 (proline dehydrogenase 1)
- Pycr2 (pyrroline-5-carboxylate reductase 2)
- Eprs1 (glutamyl-prolyl-tRNA synthetase 1)
- Got1 (glutamic-oxaloacetic transaminase 1)
- Oat (ornithine aminotransferase)
- Rars2 (arginyl-tRNA synthetase 2, mitochondrial)
- Ckb (creatine kinase B)
- Gatm (glycine amidinotransferase)
- Gamt (guanidinoacetate N-methyltransferase)
- Glud1 (glutamate dehydrogenase 1)
- Cps1 (carbamoyl-phosphate synthase 1)
- P4ha3 (prolyl 4-hydroxylase subunit alpha 3)
- Arg1 (arginase 1)
- Ass1 (argininosuccinate synthase 1)
